# semicircular canal

Organism: Danio rerio
Source: FishEnrichr library Phenotype GeneRIF Predicted zscore
Set type: genes predicted for the term from their co-expression with genes already linked to it

Genes (89):
- abcc6a (ATP binding cassette subfamily C member 6a)
- ajuba (ajuba LIM protein)
- and1 (actinodin1)
- and2 (actinodin2)
- angptl2b (angiopoietin like 2b)
- anxa3a (annexin A3a)
- anxa4 (annexin A4)
- apoc1 (apolipoprotein C1)
- aqp3a (aquaporin 3a)
- ar (androgen receptor)
- bmp2a (bone morphogenetic protein 2a)
- cav1 (caveolin 1)
- cavin1b (caveolae associated protein 1b)
- cd2ap (CD2 associated protein)
- cdo1 (cysteine dioxygenase, type I)
- cdon (cell adhesion associated, oncogene regulated)
- cemip2 (cell migration inducing hyaluronidase 2)
- cfl1l (cofilin 1 (non-muscle), like)
- cldnb (claudin b)
- col1a1a (collagen, type I, alpha 1a)
- col1a1b (collagen, type I, alpha 1b)
- creb3l2 (cAMP responsive element binding protein 3 like 2)
- cxadr (CXADR cell adhesion molecule)
- dhrs9 (dehydrogenase/reductase 9)
- dio1 (iodothyronine deiodinase 1)
- disp1 (dispatched RND transporter family member 1)
- dlx3b (distal-less homeobox 3b)
- eepd1 (endonuclease/exonuclease/phosphatase family domain containing 1)
- enc3 (ectodermal-neural cortex 3)
- f10 (coagulation factor X)
- fbln1 (fibulin 1)
- fdx1 (ferredoxin 1)
- fgf10a (fibroblast growth factor 10a)
- foxa2 (forkhead box A2)
- foxo1a (forkhead box O1 a)
- foxq1a (forkhead box Q1a)
- furina (furin, paired basic amino acid cleaving enzyme a)
- gamt (guanidinoacetate N-methyltransferase)
- gpx4a (glutathione peroxidase 4a)
- grhl1 (grainyhead like transcription factor 1)
- hes1 (hes family bHLH transcription factor 1)
- hmcn2 (hemicentin 2)
- hmgcs1 (3-hydroxy-3-methylglutaryl-CoA synthase 1 (soluble))
- hoxc9a (homeobox C9a)
- ism1 (isthmin 1)
- itga6b (integrin subunit alpha 6b)
- itga8 (integrin subunit alpha 8)
- itgav (integrin subunit alpha V)
- itgb3a (integrin subunit beta 3a)
- jupa (junction plakoglobin a)
- klf6a (KLF transcription factor 6a)
- kremen1 (kringle containing transmembrane protein 1)
- leg1.1 (liver-enriched gene 1, tandem duplicate 1)
- loxa (lysyl oxidase a)
- lum (lumican)
- met (MET proto-oncogene, receptor tyrosine kinase)
- mmp11a (matrix metallopeptidase 11a)
- mmp14a (matrix metallopeptidase 14a (membrane-inserted))
- mmp2 (matrix metallopeptidase 2)
- myo1cb (myosin Ic, paralog b)
- myo5b (myosin VB)
- naca (nascent polypeptide associated complex subunit alpha)
- net1 (neuroepithelial cell transforming 1)
- ntn5 (netrin 5)
- osr1 (odd-skipped related transcription factor 1)
- pappa2 (pappalysin 2)
- pkp2 (plakophilin 2)
- plxnb2a.1 (plexin b2a, tandem duplicate 1)
- prdm5 (PR domain containing 5)
- rbp4 (retinol binding protein 4, plasma)
- rpl22 (ribosomal protein L22)
- rpl22l1 (ribosomal protein L22-like 1)
- rpl36 (ribosomal protein L36)
- rpl5a (ribosomal protein L5a)
- rps19 (ribosomal protein S19)
- runx2b (RUNX family transcription factor 2b)
- sdc2 (syndecan 2)
- shbg (sex hormone-binding globulin)
- slc2a2 (solute carrier family 2 member 2)
- slco1d1 (solute carrier organic anion transporter family, member 1D1)
- sparc (secreted protein, acidic, cysteine-rich (osteonectin))
- spint1a (serine peptidase inhibitor, Kunitz type 1 a)
- st3gal7 (ST3 beta-galactoside alpha-2,3-sialyltransferase 7)
- tp63 (tumor protein p63)
- ttpa (tocopherol (alpha) transfer protein)
- twist3 (twist3)
- vap (vascular associated protein)
- wls (Wnt ligand secretion mediator)
- yap1 (Yes1 associated transcriptional regulator)
